Phenotype: abnormal renal tubule morphology
Species: Rattus norvegicus
Database: Rat Genome Database, Mammalian Phenotype annotations
Description: any structural anomaly of the loops of Henle, the proximal convoluted tubule or the distal convoluted tubule
Identifier: MP:0002703
Synonyms: abnormal kidney tubule morphology; abnormal renal tubules morphology
Parent terms: is a abnormal nephron morphology
Child terms with annotated genes: dilated renal tubule (1); abnormal proximal convoluted tubule morphology (2); abnormal distal convoluted tubule morphology (1); accumulation of giant lysosomes in kidney/renal tubule cells (1); renal tubule atrophy (3)

Genes whose perturbation gives this phenotype (1):
- Atp7b (ATPase copper transporting beta): PMID:11509115

Further genes annotated to more specific terms (5):
- Ctns (cystinosin, lysosomal cystine transporter)
- Hsd11b2 (hydroxysteroid 11-beta dehydrogenase 2)
- Gla (galactosidase, alpha)
- Lepr (leptin receptor)
- Mir542 (microRNA 542)
